Organism: Homo sapiens
Source: Gene Ontology annotations
Aspect: molecular function
Evidence codes: IDA direct assay

Genes annotated directly (1):
- APOE (apolipoprotein E): enables, IDA PMID:9685360

GO term: metal chelating activity
The formation of bonds from two or more atoms within the same ligand to a metal atom in complexes in which the metal is part of a ring.
Identifier: GO:0046911
Synonyms: metal chelation
Parent terms: is a metal ion binding
